Organism: Aspergillus nidulans FGSC A4
Source: Gene Ontology annotations
Aspect: biological process
Evidence codes: IBA biological aspect of ancestor; IEA electronic annotation

Genes annotated directly (2):
- ANIA_10227 (putative regulatory protein Ral2): involved in, IBA
- ANIA_07030 (phosphatidylinositol-3-phosphate-binding protein BEM1): involved in, IEA

Further genes annotated to more specific terms (6):
- capA (adenylate cyclase-binding protein)
- ANIA_04670 (protein acdX)
- ANIA_05973 (serine/threonine protein kinase pkcB)
- ANIA_03090 (guanine nucleotide-binding protein subunit alpha ganA)
- ANIA_01545 (protein phosphatase 2A regulatory subunit CDC55)
- gcnE (histone acetyltransferase GCN5)

GO term: regulation of conjugation with cellular fusion
Any process that modulates the rate or frequency of conjugation with cellular fusion.
Identifier: GO:0031137
Parent terms: is a regulation of reproductive process
Regulates: regulates conjugation with cellular fusion
Child terms with annotated genes: negative regulation of conjugation with cellular fusion (3); positive regulation of conjugation with cellular fusion (4)
